Organism: Homo sapiens
Source: Enrichr library DisGeNET
Set type: genes associated with a disease
Resource: https://www.disgenet.org

Genes (9):
UGT1A1, UGT1A10, UGT1A3, UGT1A4, UGT1A5, UGT1A6, UGT1A7, UGT1A8, UGT1A9

Gene set: Lucey-Driscoll syndrome (disorder)
